Organism: Arabidopsis thaliana
Source: Gene Ontology annotations
Aspect: molecular function
Evidence codes: IBA biological aspect of ancestor; IDA direct assay; IEA electronic annotation

Genes annotated directly (10):
- AT2G17190 (ubiquitin family protein): enables, IDA PMID:21764993; IBA; IEA
- AT5G16090 (RAD23 UV excision repair family protein): enables, IEA
- DDI1 (ubiquitin family protein): enables, IDA PMID:21764993; IEA
- DSK2 (ubiquitin family protein): enables, IDA PMID:21764993; IBA; IEA
- NUB1 (ubiquitin-associated (UBA)/TS-N domain-containing protein): enables, IEA
- RAD23A (Rad23 UV excision repair protein family): enables, IDA PMID:20086187; IBA; IEA
- RAD23B (Rad23 UV excision repair protein family): enables, IDA PMID:20086187; IBA; IEA
- RAD23C (Rad23 UV excision repair protein family): enables, IDA PMID:20086187; IDA PMID:21764993; IBA; IEA
- RAD23D (Rad23 UV excision repair protein family): enables, IDA PMID:20086187; IBA; IEA
- RPN10 (regulatory particle non-ATPase 10): enables, IDA PMID:21764993; IBA

Genes annotated directly: enables, IBA (18):
- AT2G32350 (Ubiquitin-like superfamily protein)
- AT2G47970 (Nuclear pore localization protein NPL4)
- AT4G03360 (Ubiquitin family protein)
- AT4G03370 (Ubiquitin family protein)
- AT4G05230 (Ubiquitin-like superfamily protein)
- AT4G05240 (Ubiquitin-like superfamily protein)
- AT4G05250 (Ubiquitin-like superfamily protein)
- AT4G05260 (Ubiquitin-like superfamily protein)
- AT4G05310 (Ubiquitin-like superfamily protein)
- AT4G15420 (Ubiquitin fusion degradation UFD1 family protein)
- AT5G11080 (Ubiquitin-like superfamily protein)
- AT5G25270 (Ubiquitin-like superfamily protein)
- AT7SL-1 (7SL RNA1)
- AtCDC48B (ATPase, AAA-type, CDC48 protein)
- AtCDC48C (ATPase, AAA-type, CDC48 protein)
- CDC48 (cell division cycle 48)
- EVE1 (ubiquitin family protein)
- NPL41 (NPL4-like protein 1)

GO term: polyubiquitin modification-dependent protein binding
Binding to a protein upon poly-ubiquitination of the target protein.
Identifier: GO:0031593
Parent terms: is a modification-dependent protein binding
